tetrahydrofolylpolyglutamate biosynthetic process
Sus scrofa, Gene Ontology annotations

The chemical reactions and pathways resulting in the formation of tetrahydrofolylpolyglutamate, a folate derivative comprising tetrahydrofolate attached to a chain of glutamate residues.

Identifier: GO:0046901
Synonyms: tetrahydrofolate polyglutamylation; tetrahydrofolyl-[Glu](n) biosynthesis; tetrahydrofolyl-[Glu](n) biosynthetic process; tetrahydrofolylpolyglutamate anabolism; tetrahydrofolylpolyglutamate biosynthesis; tetrahydrofolylpolyglutamate formation
Parent terms: is a folic acid-containing compound biosynthetic process; is a tetrahydrofolylpolyglutamate metabolic process
Aspect: biological process
Evidence codes: IBA biological aspect of ancestor; IEA electronic annotation

Genes annotated directly (1):
- FPGS (folylpolyglutamate synthase): involved in, IBA; IEA
